Gene set: abnormal platelet function
Species: Homo sapiens
Database: Harmonizome dataset HPO Gene-Disease Associations
Description: Any anomaly in the function of thrombocytes. (Human Phenotype Ontology, HP_0011869)
Link: http://compbio.charite.de/hpoweb/showterm?id=HP:0011869
Set type: phenotype
Association: gene-phenotype associations by mapping disease genes to disease phenotypes
Measurement: association by data aggregation

Genes (17):
ABCG5 ABCG8 CALR CISD2 DTNBP1 GATA1 HPS6 ITGA2B ITGB3 KCNJ1 NBEAL2 P2RY12 PLAU RUNX1 SH2B3 THPO VWF
